positive regulation of muscle contraction
Homo sapiens, Harmonizome dataset GO Biological Process Annotations 2023

Any process that activates or increases the frequency, rate or extent of muscle contraction. (Gene Ontology, GO_0045933)

Link: http://amigo.geneontology.org/amigo/term/GO_0045933
Set type: biological process
Association: gene-biological process associations from curated gene annotations
Measurement: association by literature curation

Genes (12):
CACNA1S CACNB1 CACNG1 CTTN ENO1 F2R MYOCD NMU PROK2 SPHK1 SRF TACR2
